Relations of Homo sapiens WDR64 in curated interaction databases, through Pathway Commons

WDR64 interacts with MST1R (IntAct/BioGRID) [PMID 35384245]; NR3C1 (BioGRID) [PMID 31182584]; PRKN (BioGRID) [PMID 35256949].